nuclear pore
Rattus norvegicus, Gene Ontology annotations

A protein complex providing a discrete opening in the nuclear envelope of a eukaryotic cell, where the inner and outer nuclear membranes are joined.

Identifier: GO:0005643
Synonyms: NPC; nuclear pore complex; nucleopore
Parent terms: is a nuclear protein-containing complex; part of nuclear envelope
Child terms with annotated genes: nuclear pore outer ring (10); nuclear pore inner ring (2); nuclear pore central transport channel (7); nuclear pore cytoplasmic filaments (5); nuclear pore nuclear basket (13); nuclear pore transmembrane ring (1); nucleoplasmic side of nuclear pore (1); cytoplasmic side of nuclear pore (1)
Aspect: cellular component
Evidence codes: IBA biological aspect of ancestor; IDA direct assay; IEA electronic annotation; ISO sequence orthology; ISS sequence or structural similarity; TAS traceable author statement

Genes annotated directly (26):
- Nup210 (nucleoporin 210): part of, TAS PMID:11453980; IBA; IEA
- Ranbp2 (RAN binding protein 2): part of, IDA PMID:9398662; IBA; IEA; ISO
- Nup98 (nucleoporin 98 and 96 precursor): part of, IDA PMID:7736573; IEA; ISS; ISO
- Nup160 (nucleoporin 160): part of, IBA; IEA; ISO
- Rae1 (ribonucleic acid export 1): part of, IBA; IEA; ISO
- Xpot (exportin for tRNA): colocalizes with, IEA | part of, ISO
- Nup153 (nucleoporin 153): part of, IDA PMID:15703211; ISS; IBA; IEA; 1 more
- Xpc (XPC complex subunit, DNA damage recognition and repair factor): part of, IDA PMID:24930134
- Nup54 (nucleoporin 54): part of, IDA PMID:8589458; IDA PMID:8707840; IEA
- Nup50 (nucleoporin 50): part of, IDA PMID:10891499; IEA; IBA; ISO
- Xpo7 (exportin 7): part of, IBA; IEA; ISO
- Pom121 (POM121 transmembrane nucleoporin): part of, IDA PMID:8335683; IBA; IEA
- Nup88 (nucleoporin 88): part of, IDA PMID:9166401; IBA; IEA; ISO
- Sec13 (SEC13, nuclear pore and COPII component): part of, IDA PMID:10087256; IEA
- Senp2 (SUMO specific peptidase 2): part of, ISS; IEA; ISO
- Nup214 (nucleoporin 214): part of, IBA; IEA
- Nup62 (nucleoporin 62): part of, IDA PMID:8589458; IEA; ISS; ISO
- Ran (RAN, member RAS oncogene family): part of, IDA PMID:9398662; IBA
- Tpr (translocated promoter region, nuclear basket protein): part of, ISS; IBA; IEA; ISO
- Nup107 (nucleoporin 107): part of, IDA PMID:19167330; IEA; ISS; ISO; 1 more
- Rangap1 (RAN GTPase activating protein 1): part of, IDA PMID:22811487
- Kpnb1 (karyopherin subunit beta 1): part of, IDA PMID:9398662
- Nup58 (nucleoporin 58): part of, IDA PMID:8589458; IDA PMID:8707840; IEA; IBA
- Nup93 (nucleoporin 93): part of, IEA; ISS; IBA; ISO
- Lbr (lamin B receptor): part of, IDA PMID:12438562
- Snupn (snurportin 1): part of, TAS PMID:10209022; IEA

Genes annotated directly: part of, IEA (20):
- Nup188 (nucleoporin 188)
- Nutf2l1 (nuclear transport factor 2 like 1)
- Mcm3ap (minichromosome maintenance complex component 3 associated protein)
- Nxf3 (nuclear RNA export factor 3)
- Cetn3 (centrin 3)
- Nxf2 (nuclear RNA export factor 2)
- Seh1l (SEH1-like nucleoporin)
- Nutf2 (nuclear transport factor 2)
- Eny2 (ENY2, transcription and export complex 2 subunit)
- Gle1 (GLE1 RNA export mediator)
- Nup62cl (nucleoporin 62 C-terminal like)
- Nup42 (nucleoporin 42)
- Nup35 (nucleoporin 35)
- Gle1l1 (GLE1 RNA export mediator like 1)
- Nxf7 (nuclear RNA export factor 7)
- Parp11 (poly (ADP-ribose) polymerase family, member 11)
- Nup85 (nucleoporin 85)
- Nup37 (nucleoporin 37)
- Mvp (major vault protein)
- Nup155 (nucleoporin 155)

Genes annotated directly: part of, ISO (11):
Bicd2 Eif5a Chmp1b Nxt1 Chmp4c Mx2 Chmp2b Chmp4b Ahctf1 Ube2m Chmp2a

Genes annotated directly: part of, IEA; ISO (10):
- Aaas (aladin WD repeat nucleoporin)
- Chmp1a (charged multivesicular body protein 1A)
- Chmp3 (charged multivesicular body protein 3)
- Chmp5 (charged multivesicular body protein 5)
- Chmp6 (charged multivesicular body protein 6)
- Chmp7 (charged multivesicular body protein 7)
- Ndc1 (NDC1 transmembrane nucleoporin)
- Nup133 (nucleoporin 133)
- Nup205 (nucleoporin 205)
- Nxf1 (nuclear RNA export factor 1)

Genes annotated directly: part of, IBA (5):
- Nup210l (nucleoporin 210-like)
- Pom121l2 (POM121 transmembrane nucleoporin-like 2)
- Ranbp3 (RAN binding protein 3)
- Ranbp3l (RAN binding protein 3-like)
- Rasl2-9 (RAS-like, family 2, locus 9)

Further genes annotated to more specific terms (7):
Cetn2, Mad1l1, Mad2l1, Nup43, Nxt2, Pcid2, Zc3hc1
